adult multiglomerular antennal lobe projection neuron VP4+VP2+VL1 l2PN
Drosophila melanogaster, FlyBase phenotype annotations (phenotypic class, or the anatomical structure affected)

Adult multiglomerular antennal lobe projection neuron whose dendrites mainly innervate the antennal lobe glomeruli VP4, VP2 and VL1 in both hemispheres (Marin et al., 2020; Bates et al., 2020). There is one of these cells per hemisphere and it belongs to the ALl1 (BAlc) ventral hemilineage (Marin et al., 2020; Bates et al., 2020). It fasciculates with the ipsilateral transverse antennal lobe t3ALT tract to innervate the lateral horn, posterior slope and posterior lateral protocerebrum, unilaterally (Frank et al., 2015; Liu et al., 2015; Marin et al., 2020). This neuron responds to fast increases and decreases in temperature (Liu et al., 2015).

Identifier: FBbt:00111341
Synonyms: VP4+VL1_l2PN; VP4+VP2+VL1 l2PN; warm-cool-PN
Parent terms: is a adult thermosensory projection neuron; is a adult multiglomerular antennal lobe projection neuron l2PN; is a bilateral antennal lobe projection neuron; is a adult antennal lobe projection neuron to lateral horn; is a transverse antennal lobe tract projection neuron

Genes whose perturbation gives this phenotype (1):
- Gr28b (Gustatory receptor 28b): Gr28b<MB03888> (drug conditional) PMID:25739502
